Transcription factor: ZNF394 (zinc finger protein 394)
Species: Homo sapiens
Database: ChEA3 tissue library, lymphatic
Content: genes co-expressed with the factor in samples of this tissue

Co-expressed genes (300):
PBX4, CXCR4, TAGAP, CRYBG1, NSMCE3, TMEM116, YPEL5, MARCHF9, TNFSF9, PTGER4, CRTC2, DENND1C, ZNF331, DEDD2, HECA, FBXO33, PHF1, ERCC5, CXorf65, PPP1R15B, ASTL, HSD17B7P2, CDKN1B, P2RY10, EVI2A,
CCDC66, CNOT6L, SRSF7, GIPR, GPR183, RASA4CP, RNF113A, NKRF, SFMBT1, DEF6, RUNX3, CCNH, PIK3IP1, WNT10B, TSC22D3, DUSP2, VCPKMT, TRMO, AREG, ZRSR2, CBX3P2, CHMP4BP1, LPAR2, ISG20, TRAV4,
FCHSD1, TNFSF8, TSPYL2, DDB2, C17orf107, RP11-213G2.3, RGCC, CXorf38, RP13-93L13.1, PHF11, TMEM170A, SFI1, CASP8, ARL4C, PPP1R2C, ORAI1, ELF1, NFKBID, IKZF5, PRDM1, ZNF548, PIGA, RHOH, SLC2A3, ZNF831,
DOK2, PSTPIP1, PNMA5, CEP120, EMB, POLG2, SAP25, GPBP1, PIP4K2A, SIDT1, CREM, IRAK4, BCAS2, TRAV14DV4, BTG1, ADGRE5, ZDHHC20P1, IL10RA, PARP8, CLEC2D, EVI2B, USP36, ANKK1, CHKB-CPT1B, RNF19A,
CD69, PCNX2, ZNF786, TUBA4A, RNF125, ZNF419, CLEC2B, SIGIRR, SARAF, RPS12P21, KDM2B, GPR132, ITPRIPL1, DPEP2, HLA-F, PPP2R5C, HSPH1, N4BP2L1, ANKRD37, OFD1, CYTH1, WIPF1, ACER1, LINS1, TRABD2A,
TARS3, ZBTB25, UBASH3A, RAB39B, GTPBP1, MCUB, CLK3, ZNF266, SYTL3, PYHIN1, MTFP1, CCDC88C, RPS2P24, JHY, HELB, TPT1P7, RPLP2, GPSM3, CCNHP1, ZBTB14, TMX4, TNFAIP3, ANO9, KANSL2, SGTB,
PMAIP1, RGS1, CENATAC, JUND, SLAMF6, GRM2, NLRP1, RP4-756H11.5, BEX5, TMEM81, CPT1B, TRAF1, NR4A2, ERMN, FAM107B, RP4-583P15.14, LY9, PHF12, TULP2, LEPROTL1, RP11-475C16.1, ZNF165, ITK, MTRF1, HPCAL4,
TGIF2, RNF222, CWC25, CD28, PIGH, TMC8, PNMA3, VPS37B, SMAP2, VAMP2, BRDT, TRAV29DV5, CTD-2073O6.1, CD5, GPRIN3, RPS12, NDUFAF7, SH3YL1, PLCH2, TENT5C, GPR155, LMBR1L, DUSP10, SH2D6, RPL4P1,
JOSD1, DUSP8, KLRF1, RP11-692N5.2, SMIM35, HCG4P11, CORO7, DIP2A, PER1, ANKMY1, KLF6, IDO2, BIRC3, C9orf78, OSGEP, RPS27, ZNF250, CST7, JMJD7-PLA2G4B, CACNA1I, TNK1, GDPD3, SAMSN1, ENO2, AP000580.1,
ANKRA2, PATL2, CLK1, PARVG, KRTAP12-3, ADPGK, PBXIP1, TRAV12-3, RP11-686D22.10, CDC42SE1, BRD2, TAF3, GTF2B, KARS1P3, PNRC1, GLA, RPS26P43, RNF216P1, DDX27, KANSL3, CALY, RNF44, TBX21, MALT1, CD48,
LFNG, USPL1, TRIM62, TRAT1, SLC25A26, RPL32P29, SYTL1, RNF166, POU6F1, SH2D2A, KAT2B, MECP2, USP17L9P, SPOCK2, ZNF14, BORCS6, WDR59, TMEM71, MYBL1, TAFAZZIN, RHD, BTN2A1, TSEN54, ZCCHC8, AGER,
CDC42SE2, EEIG1, GTF3A, PPP4R3A, NLRP3, ATXN7, CCDC157, ANKRD39, TRAV3, RTP5, FNBP4, CFAP68, GUSBP6, FCMR, ICAM3, CCSER2, HAUS3, SLFN11, RFPL2, PITPNC1, SFSWAP, GZMK, UBA52, LPIN1, RP11-114H7.1
